Organism: Mus musculus
Source: MSigDB 2026.2.Mm, GO biological process

Members (193):
Lgals1, Lag3, Il6, Mettl3, Il27, Gimap3, Smarcc1, Pf4, Il18, Foxo3, Zbtb7b, Dicer1, Crtam, Cd74, Sart1, Zfp35, Gli3, Rorc, Ambra1, Sos2, Smarcd2, Gpr65, Tgfbr2, Egr3, Sox12,
Runx1, Il36b, Zc3h12a, Smarcc2, Tnfsf18, Mdk, Il2, Fancd2, Zfp683, Smarcd1, Rara, Il2ra, Rag1, H2-Aa, Tespa1, Jak3, Il4i1, Sox4, Fanca, Hspb1, Foxp3, Arid2, Lef1, 4930438A08Rik, Tcf7,
H2-DMa, Ccr2, Cyp26b1, Kat5, Zeb1, Tbx21, Opa1, Ctla2a, Zap70, Pbrm1, Irf1, Phf10, Pnp, Xbp1, Kcnk18, Rhoh, Lgals9, Hlx, Mir326, Ifnb1, H2-Oa, Il23a, Il1rl2, Ap3d1, Gimap5,
Smarca2, Hsp90aa1, Cd27, Card11, Prelid1, Bad, Malt1, Smarcd3, Slc46a2, Ep300, Foxn1, Ikzf1, Il2rg, Zmiz1, Tgfb1, Lao1, Cd46, Sh3rf1, Stat5a, Stat5b, Il4ra, Tnfsf4, Arid1a, Dtx1, Smarce1,
Zfp609, Actl6a, Duxbl1, Vnn1, Ctla4, Itpkb, Loxl3, Sos1, Sh2b3, Socs5, Pik3r6, Nlrp3, Il15, Il12a, Bmp4, Syk, Sash3, Slc4a2, Brd7, Tnfsf9, Zfp608, Nkap, Lck, Btn2a2, Rag2,
Actb, Actl6b, Sox13, Nfkbid, Ihh, Socs1, Foxj1, Cd1d1, Erbb2, Rc3h2, Carmil2, Runx3, Braf, Rhoa, Dusp10, Ptpn2, Abl1, Ap3b1, Cd44, Prdm1, Cbfb, Vsir, Il7r, Clptm1, Cd69,
Ada, Adam8, Smad7, Shb, Ccr7, Cyld, Hmgb1, Zbtb1, Tmem131l, Shh, Cd28, Zc3h8, Smarcb1, Cd83, Il7, Brd2, Il4, Drosha, Ascl2, Ptprc, Skint1, Bcl6, Prdx2, Adrm1, Klhl25,
Brd4, Rc3h1, Rasgrp1, Smarca4, Ripk2, Nckap1l, Cdkn2a, Nrarp, Nfkbiz, Anxa1, Kat2a, Gata3, Ccl19, Pck1, Mir301, Fgl2, Tox, Prkcz

Gene list: GOBP_REGULATION_OF_T_CELL_DIFFERENTIATION
regulation of T cell differentiation
Exact source: GO:0045580
